Organism: Rattus norvegicus
Source: Alliance of Genome Resources disease annotations
Evidence codes: IEA electronic annotation

Associated genes (1):
- Pax6 (paired box 6): implicated via orthology, IEA based on PAX6 (Hsa), Pax6 (Mmu)

Disease: aniridia 1
An aniridia that has material basis in heterozygous mutation in the PAX6 gene on chromosome 11p13. Additional ocular anomalies are also common.
Identifier: DOID:0070532
Synonyms: AN1; cataracts, congenital, with late-onset corneal dystrophy
Parent terms: is a autosomal dominant disease; is a aniridia; is a corneal dystrophy; is a cataract
